Organism: Homo sapiens
Source: Harmonizome dataset HPO Gene-Disease Associations
Set type: phenotype
Association: gene-phenotype associations by mapping disease genes to disease phenotypes
Measurement: association by data aggregation

Genes (54):
- ACTA2 (actin alpha 2, smooth muscle)
- COL1A1 (collagen type I alpha 1 chain)
- MT-TW (mitochondrially encoded tRNA tryptophan)
- LMNA (lamin A/C)
- CHRNG (cholinergic receptor nicotinic gamma subunit)
- MED12 (mediator complex subunit 12)
- MT-CO1 (mitochondrially encoded cytochrome c oxidase I)
- MT-TS1 (mitochondrially encoded tRNA serine 1 (UCN))
- FLNB (filamin B)
- TGFBR1 (transforming growth factor beta receptor 1)
- FBN2 (fibrillin 2)
- COL5A2 (collagen type V alpha 2 chain)
- KANSL1 (KAT8 regulatory NSL complex subunit 1)
- MYH11 (myosin heavy chain 11)
- COL5A1 (collagen type V alpha 1 chain)
- IL12B (interleukin 12B)
- MT-CO3 (mitochondrially encoded cytochrome c oxidase III)
- MT-TH (mitochondrially encoded tRNA histidine)
- SKI (SKI proto-oncogene)
- FBLN5 (fibulin 5)
- EFEMP2 (EGF-like fibulin extracellular matrix protein 2)
- ZMPSTE24 (zinc metallopeptidase STE24)
- FBN1 (fibrillin 1)
- PRKG1 (protein kinase cGMP-dependent 1)
- MT-TF (mitochondrially encoded tRNA phenylalanine)
- PTPN22 (protein tyrosine phosphatase non-receptor type 22)
- MT-TS2 (mitochondrially encoded tRNA serine 2 (AGU/C))
- HGD (homogentisate 1,2-dioxygenase)
- TNXB (tenascin XB)
- MYLK (myosin light chain kinase)
- MAPK1 (mitogen-activated protein kinase 1)
- MLX (MAX dimerization protein MLX)
- CRKL (CRK like proto-oncogene, adaptor protein)
- MT-ND4 (mitochondrially encoded NADH dehydrogenase 4)
- B3GAT3 (beta-1,3-glucuronyltransferase 3)
- TGFBR2 (transforming growth factor beta receptor 2)
- TAB2 (TGF-beta activated kinase 1 (MAP3K7) binding protein 2)
- NOD2 (nucleotide binding oligomerization domain containing 2)
- C12orf57 (chromosome 12 open reading frame 57)
- SLC2A10 (solute carrier family 2 member 10)
- MT-ND5 (mitochondrially encoded NADH dehydrogenase 5)
- MT-TL1 (mitochondrially encoded tRNA leucine 1 (UUA/G))
- MT-ND1 (mitochondrially encoded NADH dehydrogenase 1)
- PTEN (phosphatase and tensin homolog)
- BCR (BCR activator of RhoGEF and GTPase)
- SMAD3 (SMAD family member 3)
- COL3A1 (collagen type III alpha 1 chain)
- FLNA (filamin A)
- MT-TQ (mitochondrially encoded tRNA glutamine)
- HLA-B (major histocompatibility complex, class I, B)
- MT-CO2 (mitochondrially encoded cytochrome c oxidase II)
- MT-ND6 (mitochondrially encoded NADH dehydrogenase 6)
- FMR1 (fragile X messenger ribonucleoprotein 1)
- SMAD4 (SMAD family member 4)

Gene set: aortic dilatation
Link: http://compbio.charite.de/hpoweb/showterm?id=HP:0001724
